GO term: protein polyubiquitination
Species: Canis lupus familiaris
Database: Gene Ontology annotations
Description: Addition of multiple ubiquitin groups to a protein, forming a ubiquitin chain.
Identifier: GO:0000209
Synonyms: protein polyubiquitinylation; protein polyubiquitylation
Parent terms: is a protein ubiquitination
Child terms with annotated genes: protein K29-linked ubiquitination (9); protein K27-linked ubiquitination (11); protein K63-linked ubiquitination (49); protein K48-linked ubiquitination (64); protein K11-linked ubiquitination (32); protein K6-linked ubiquitination (15); protein linear polyubiquitination (3); protein branched polyubiquitination (14); protein K33-linked ubiquitination (2)
Aspect: biological process
Evidence codes: IBA biological aspect of ancestor; IEA electronic annotation

Genes annotated directly: involved in, IEA (65):
RNF166 RNF41 LOC119877539 RNF123 NHLRC3 DCAF15 SPOP UBE4A PRKN FBXL17 CUL3 AREL1 FBXO22 PPIL2 RUSC1 RNF135 BTRC RNF31 FBXL7 MKRN1 HACE1 UBE2D2 MKRN3 SMURF1 HUWE1
CTNNB1 AMBRA1 UBE2D1 ARIH2 UBE3D NQO1 PEX10 SKP1 A0A8I3S780 RNF180 MARCHF5 ZSWIM2 BFAR HECTD2 A0A8I3NX79 LRSAM1 IRF2BP1 TRIM6 VSIG10 DDB2 TRIM21 A0A8I3NBN9 RNF183 PEX12 TRAF3IP2
FBXW11 TNKS2 BIRC2 RNF20 TRIM32 HLTF DTL UBE3B MKRN2 TMEM129 ERCC8 PELI1 AMFR PELI3 UBE4B

Genes annotated directly: involved in, IBA (13):
UBE2B UBE2U UBE2K A0A8I3PZ48 UBE2J1 A0A8I3P4F1 UBE2R2 UBE2C UBE2H CDC34 UBE2J2 LOC100856010 UBE2S

Genes annotated directly: involved in, IBA; IEA (19):
WSB1, TRIP12, FBXO28, SHPRH, TRIM2, NHLRC1, UBR5, KLHL42, STUB1, RC3H2, TOPORS, RC3H1, TOPORSL, TRIM71, TRIM3, FBXO4, HECTD1, RNF125, RNF114

Genes annotated directly: involved in, IEA; IBA (4):
- UBE3A (ubiquitin protein ligase E3A)
- DZIP3 (DAZ interacting zinc finger protein 3)
- PELI2 (pellino E3 ubiquitin protein ligase family member 2)
- UBE3C (ubiquitin protein ligase E3C)

Further genes annotated to more specific terms (91):
A0A8I3N4L9, A0A8I3N8B9, A0A8I3NFQ4, A0A8I3P206, A0A8I3PBI6, A0A8I3PFH5, A0A8I3PGB2, A0A8I3PP13, A0A8I3Q523, AKTIP, ANAPC1, ANAPC10, ANAPC11, ANAPC13, ANAPC16, ANAPC2, ANAPC4, ANAPC5, ANAPC7, BARD1, BRCA1, CBL, CDC16, CDC26, CUL1,
CUL5, DTX3L, DTX4, FBXO38, FBXO45, FBXO7, ITCH, KBTBD2, KBTBD6, KLHL20, KLHL3, LOC102153893, LOC102155658, LOC102156002, LOC111094434, LOC119863875, LOC119868036, LOC475563, LOC476784, LOC607817, LOC607889, LOC609637, MAGEL2, MARCHF6, MTPN,
MYCBP2, NEDD4L, PRPF19, RBCK1, RNF14, RNF144A, RNF168, RNF186, RNF25, RNF34, RNF39, RNF5, RNF6, RNF7, SHARPIN, SKP2, SPSB3, TRAF2, TRAF7, TRIM10, TRIM22, TRIM25, TRIM27, TRIM45, TRIM55,
TRIM62, TRIM65, TTC3, UBE2E1, UBE2E2, UBE2E3, UBE2G1, UBE2L3, UBE2T, UBE2V1, UBR4, WDR24, WWP2, ZFP91, ZNRF1, ZNRF2
